telomere maintenance via telomere lengthening
Schizosaccharomyces pombe, Gene Ontology annotations

Any process that contributes to the maintenance of proper telomeric length and structure by affecting and monitoring the activity of telomeric proteins and lengthening the telomeric DNA.

Identifier: GO:0010833
Parent terms: is a telomere maintenance
Child terms with annotated genes: telomere maintenance via telomerase (9)
Aspect: biological process
Evidence codes: IBA biological aspect of ancestor

Genes annotated directly (2):
- rap1 (telomere-binding protein Rap1): involved in, IBA
- tbf1 (DNA-binding factor Trf1): involved in, IBA

Further genes annotated to more specific terms (9):
ccq1, est1, gar1, gnr1, pof8, rad50, ssb1, tpz1, trt1
